Organism: Homo sapiens
Source: Enrichr library ARCHS4 IDG Coexp
Set type: genes whose expression correlates most with the named gene across public RNA-seq samples
Resource: http://amp.pharm.mssm.edu/archs4

Genes (299):
ABCA9, ABCB9, AC008072.1, AC079753.4, AC156455.2, ACOT11, ADAM32, ADAMTSL3, ADRB3, AKR1B15, AL023806.1, AL138479.3, AMN1, ANKLE1, ANKRD20A19P, ANKRD36BP2, ANKS1B, AP002962.1, AP3B2, AP4S1, ARHGEF9, ARL10, ARL17A, ASB3, ASPA,
ASTN2, ATCAY, ATP9B, ATXN3, B4GALNT2, BEST1, BLOC1S6, BTBD19, C10orf53, C12orf76, C2orf81, C4orf36, CACNA1B, CACNB4, CACNG8, CAPS2, CCDC122, CCDC125, CCDC144A, CCDC169, CCN5, CDH8, CDK15, CDKL5, CDY4P,
CELF3, CFAP69, CHRNA7, CHRNB1, CLN5, CRMP1, CSTPP1, CTC-281F24.3, CTD-2554C21.2, CTD-3148I10.9, CYB5R5, CYP46A1, CYSLTR1, DCAKD, DELEC1, DGKA, DGKB, DISP2, DLGAP3, DNM1P51, DPY19L2P2, DRC5, EFCAB3, EFHC1, ELAVL3,
EPB41L4A, EPPIN, ERVW-1, EXOC3L4, FAM120C, FAM169BP, FAM180B, FAM228B, FAM241A, FAM27D1, FAM78B, FAXC, FBXL2, FBXO15, FGF13, FNDC5, FOXD4L5, FOXI2, FOXL2NB, FRK, FSIP2, FTO, GABRB2, GADL1, GALR1,
GDAP1L1, GLIPR1L2, GLP1R, GLRA3, GNG7, GNRHR2, GOLGA2P11, GPC2, GPR137C, GRM2, GSTO2, GTF2IP7, HECW1, HELB, HLA-L, HNRNPA1P54, HTN1, HTRA4, HYKK, IGFL4, INA, INO80C, INTU, IRAK1BP1, IRGQ,
KASH5, KCNB1, KCNJ5, KCNK10, KCNV1, KIAA1328, KIF3A, KIF5C, KIF6, KIR3DX1, KLC1, KLF2P4, KLHL32, KYNU, L3MBTL1, LASP1NB, LDHAL6CP, LHFPL4, LHFPL5, LINC02210, LINC02898, LRRC74B, LRRC77P, LY6G6E, MAP1B,
MAP6, MAPK10, MARCHF3, MAS1, MAST1, MATCAP1, MC2R, MCF2L2, MEIS3, METTL2B, MIPOL1, MORC4, MROH7, MS4A2, MTAP, MTND6P5, MTRFR, MYLK3, MYORG, NCAM1, NEDD4, NEGR1, NFASC, NLRP11, NMNAT2,
NMRK1, NOPCHAP1, NOS1, NOS2P3, NPAP1, NR2E1, NRN1, NTRK3, NUP98, NXNL2, ODF2L, OLA1P3, OR11A1, PABPC1L2A, PARP11, PATE4, PCDHA4, PCDHGA8, PCSK1N, PDE10A, PGM5P2, PHACTR2P1, PHACTR3, PKD1L2, PKNOX1,
POTEC, PPEF1, PPIAL4G, PPP1R1C, PRDM6, PRRT2, PTCHD1, RAD51D, RASEF, RD3, REXO1L1P, RILPL1, RNFT2, ROCK1P1, RP1-130L23.1, RP11-124L9.2, RP11-12A20.4, RP11-216M21.1, RP11-307A17.2, RP11-452D2.2, RP11-455G16.1, RP11-47I22.4, RP11-484L7.2, RP11-526A4.1, RP11-536C10.3,
RP11-548K12.1, RP11-574E24.3, RP11-619A10.1, RP11-749H20.3, RP3-393P12.1, RP4-576H24.2, RP5-1063M23.3, RPAP2, RPL23AP35, RPSAP52, RUNDC3B, SAMD14, SBK1, SCN3B, SHANK1, SHC4, SHISA9, SHISAL2A, SLC14A2, SLC2A11, SLC4A5, SLFN12L, SPATA2P1, SPATA6L, SRCIN1,
SRD5A1, SSTR2, SSX7, STK33, STMN4, SULT1B1, SV2A, SYT11, SYT2, SZT2, TAC4, TCAF2, TEX35, TFAP4, TIGD1, TLCD3B, TMC2, TMEM130, TMEM178B, TMEM182, TMEM212, TMEM78, TNFRSF13C, TOGARAM2, TPH2,
TRAPPC3L, TREML2, TTC34, TTC7B, TTC9B, UNC80, WDPCP, WFDC1, WTIP, XKR4, YJEFN3, ZBTB8B, ZC3H11D, ZDHHC15, ZNF37A, ZNF37BP, ZNF382, ZNF445, ZNF471, ZNF519, ZNF562, ZNF670-ZNF695, ZNF793, ZNF8

Gene set: RPS6KL1 IDG kinase ARCHS4 coexpression
